IRE1alpha activates chaperones
Homo sapiens, miEAA, miRPathDB Reactome mature

microRNAs (13):
hsa-miR-5591-5p, hsa-miR-15a-5p, hsa-miR-423-3p, hsa-miR-543, hsa-miR-29b-3p, hsa-miR-193a-3p, hsa-miR-6726-5p, hsa-miR-127-3p, hsa-miR-615-3p, hsa-miR-3691-5p, hsa-miR-6090, hsa-miR-920, hsa-miR-190a-5p
